Organism: Homo sapiens
Source: miEAA, miRPathDB GO Biological process mature

microRNAs (126):
- hsa-miR-6889-5p
- hsa-miR-574-3p
- hsa-miR-4678
- hsa-miR-152-3p
- hsa-miR-203a-3p
- hsa-miR-1181
- hsa-miR-378a-3p
- hsa-miR-9-5p
- hsa-miR-30c-5p
- hsa-miR-29b-1-5p
- hsa-miR-4700-5p
- hsa-miR-190a-3p
- hsa-miR-199a-5p
- hsa-miR-204-5p
- hsa-miR-301b-3p
- hsa-miR-224-5p
- hsa-miR-101-3p
- hsa-miR-429
- hsa-miR-29c-3p
- hsa-miR-181a-5p
- hsa-miR-448
- hsa-miR-34a-5p
- hsa-miR-200c-3p
- hsa-miR-125b-5p
- hsa-miR-6838-5p
- hsa-miR-135a-5p
- hsa-miR-4467
- hsa-miR-141-3p
- hsa-miR-301a-3p
- hsa-miR-3150a-3p
- hsa-miR-130a-3p
- hsa-miR-494-3p
- hsa-miR-130b-3p
- hsa-miR-223-3p
- hsa-miR-148b-3p
- hsa-miR-8089
- hsa-miR-135b-5p
- hsa-miR-153-3p
- hsa-miR-128-3p
- hsa-miR-34b-5p
- hsa-miR-126-3p
- hsa-miR-155-5p
- hsa-miR-140-5p
- hsa-miR-630
- hsa-miR-92a-3p
- hsa-miR-6763-5p
- hsa-miR-19a-3p
- hsa-miR-185-5p
- hsa-miR-34c-5p
- hsa-miR-27a-3p
- hsa-miR-138-5p
- hsa-miR-214-3p
- hsa-miR-218-5p
- hsa-miR-128-1-5p
- hsa-miR-328-5p
- hsa-miR-27b-3p
- hsa-miR-127-3p
- hsa-miR-143-3p
- hsa-miR-31-5p
- hsa-miR-548az-5p
- hsa-miR-199a-3p
- hsa-miR-22-3p
- hsa-miR-449a
- hsa-miR-744-5p
- hsa-miR-30a-3p
- hsa-miR-5003-5p
- hsa-miR-6885-5p
- hsa-miR-6777-5p
- hsa-miR-124-3p
- hsa-miR-19b-3p
- hsa-miR-3175
- hsa-miR-486-3p
- hsa-miR-548t-5p
- hsa-miR-29b-3p
- hsa-miR-29a-3p
- hsa-miR-21-5p
- hsa-miR-708-5p
- hsa-miR-497-5p
- hsa-miR-15a-5p
- hsa-miR-196b-5p
- hsa-miR-126-5p
- hsa-miR-133a-3p
- hsa-miR-196a-5p
- hsa-miR-212-3p
- hsa-miR-495-3p
- hsa-miR-210-3p
- hsa-miR-320c
- hsa-miR-1471
- hsa-miR-125a-5p
- hsa-miR-184
- hsa-miR-326
- hsa-miR-146a-5p
- hsa-miR-1-3p
- hsa-miR-6825-5p
- hsa-miR-133b
- hsa-miR-195-5p
- hsa-miR-663a
- hsa-miR-128-2-5p
- hsa-miR-132-3p
- hsa-miR-221-3p
- hsa-miR-765
- hsa-miR-582-5p
- hsa-miR-96-5p
- hsa-miR-9-3p
- hsa-miR-424-5p
- hsa-miR-451a
- hsa-miR-335-5p
- hsa-miR-6826-5p
- hsa-miR-145-5p
- hsa-miR-18a-5p
- hsa-miR-15b-5p
- hsa-miR-4691-5p
- hsa-miR-491-5p
- hsa-miR-452-5p
- hsa-miR-6836-5p
- hsa-miR-6132
- hsa-miR-206
- hsa-miR-222-3p
- hsa-miR-200b-3p
- hsa-miR-205-5p
- hsa-miR-148a-3p
- hsa-miR-8485
- hsa-miR-92a-2-5p
- hsa-miR-182-5p
- hsa-miR-200a-3p
- hsa-miR-4295

microRNA set: system development
